NAC038 (AT2G24430) (part 1 of 2)
Arabidopsis thaliana, AGRIS AtRegNet

DAP-seq targets, PMID 27203113 (5254):
3BETAHSD/D1, 4CL1, 4CL5, A/N-InvB, A/N-InvF, AAE11, AAE12, AAE7, AAO2, AAP1, AAP3, AAP6, AAT, AATP1, ABA2, ABCA10, ABCA2, ABCA3, ABCA4, ABCA5, ABCA6, ABCA7, ABCA8, ABCB1, ABCB14,
ABCB15, ABCB17, ABCB2, ABCB7, ABCB9, ABCC10, ABCC12, ABCC14, ABCC4, ABCC6, ABCE3, ABCG11, ABCG15, ABCG16, ABCG17, ABCG18, ABCG19, ABCG2, ABCG20, ABCG23, ABCG25, ABCG26, ABCG29, ABCG31, ABCG33,
ABCG35, ABCG38, ABCG4, ABCG42, ABCG8, ABCI14, ABCI16, ABCI21, ABI2, ABI3, ABR1, ACAT2, ACD1, ACD1-LIKE, ACD11, ACD6, ACR1, ACR10, ACR3, ACR8, ACS11, ACS2, ACS4, ACS5, ACS7,
ACS8, ACS9, ACT12, ACT4, ACT9, ACX2, ACYB-2, ADAP, ADC2, ADF11, ADF4, ADNT1, ADS1, ADT1, ADT5, AE7, AFB2, AFB5, AGAL2, AGB1, AGC1.5, AGD2, AGD8, AGF1, AGL77,
AGL82, AGL83, AGL86, AGL95, AGL96, AGL99, AGO1, AGO4, AGO5, AGO7, AGO9, AGP1, AGP2, AGP20, AGP21, AGP27, AGP3, AGP31, AGP4, AGP40, AGP41, AGP9, AGT, AHG1, AHL1,
AHL19, AIR3, AIRP1, AIRP2, AKN2, AKR2B, AKR4C11, AL7, ALATS, ALDH10A9, ALDH2B4, ALDH3F1, ALDH3H1, ALDH5F1, ALE1, ALPHA DOX2, ALS3, AME3, AMSH3, AMT1;2, AMT1;3, AMT1;4, AMY1, AMY2, AMY3,
AN, ANAC026, ANAC087, ANNAT4, AO1, AOX1A, AOX1B, AP3, AP4.3A, APA1, APC1, APC6, APG12B, APK, APK2A, APL, APO1, APS2, APT5, APX3, APX5, APY2, AR781, ARA-2, ARA1,
ARA12, ARA6, ARAB-1, ARAD2, ARCK1, ARD3, ARF1, ARF16, ARF6, ARF9, ARI13, ARI14, ARI3, ARI4, ARI6, ARL2, ARO1, ARO4, ARP2, ARPC1A, ARPC1B, ARR4, ArRABA1h, ARV1, ASD2,
ASE3, ASG5, ASHR2, ASL5, ASN3, ASP4, AST91, AT-IE, AT1G01130, AT1G01150, AT1G01180, AT1G01240, AT1G01320, AT1G01448, AT1G01453, AT1G01570, AT1G01630, AT1G01640, AT1G01840, AT1G01870, AT1G01980, AT1G02080, AT1G02405, AT1G02470, AT1G02540,
AT1G02630, AT1G02650, AT1G02670, AT1G02952, AT1G02990, AT1G03103, AT1G03240, AT1G03350, AT1G03390, AT1G03440, AT1G03515, AT1G03620, AT1G03670, AT1G04040, AT1G04230, AT1G04280, AT1G04350, AT1G04360, AT1G04425, AT1G04457, AT1G04500, AT1G04501, AT1G04910, AT1G04990, AT1G05020,
AT1G05270, AT1G05340, AT1G05450, AT1G05510, AT1G05675, AT1G05710, AT1G05770, AT1G05990, AT1G06020, AT1G06070, AT1G06265, AT1G06360, AT1G06580, AT1G06590, AT1G06645, AT1G06890, AT1G06923, AT1G07025, AT1G07050, AT1G07070, AT1G07080, AT1G07120, AT1G07190, AT1G07460, AT1G07615,
AT1G07728, AT1G07850, AT1G08040, AT1G08125, AT1G08180, AT1G08280, AT1G08315, AT1G08610, AT1G08735, AT1G08760, AT1G08790, AT1G08890, AT1G08950, AT1G09026, AT1G09157, AT1G09170, AT1G09390, AT1G09400, AT1G09483, AT1G09500, AT1G09520, AT1G09640, AT1G09680, AT1G10095, AT1G10140,
AT1G10330, AT1G10340, AT1G10385, AT1G10400, AT1G10610, AT1G10640, AT1G10750, AT1G10880, AT1G11040, AT1G11070, AT1G11145, AT1G11160, AT1G11175, AT1G11230, AT1G11280, AT1G11410, AT1G11440, AT1G11520, AT1G11608, AT1G11620, AT1G11690, AT1G11850, AT1G12015, AT1G12244, AT1G12390,
AT1G12590, AT1G12650, AT1G12850, AT1G12990, AT1G13310, AT1G13370, AT1G13520, AT1G13605, AT1G13640, AT1G13670, AT1G13750, AT1G13760, AT1G13970, AT1G14040, AT1G14120, AT1G14160, AT1G14200, AT1G14240, AT1G14260, AT1G14345, AT1G14450, AT1G14550, AT1G14686, AT1G14710, AT1G14730,
AT1G14810, AT1G14890, AT1G14910, AT1G14960, AT1G15180, AT1G15250, AT1G15405, AT1G15410, AT1G15560, AT1G15800, AT1G15970, AT1G16025, AT1G16180, AT1G16310, AT1G16320, AT1G16480, AT1G16500, AT1G16770, AT1G16905, AT1G16950, AT1G16960, AT1G17010, AT1G17030, AT1G17160, AT1G17270,
AT1G17495, AT1G17744, AT1G17780, AT1G17850, AT1G17860, AT1G17910, AT1G18060, AT1G18191, AT1G18382, AT1G18390, AT1G18550, AT1G18850, AT1G18871, AT1G18960, AT1G18980, AT1G19000, AT1G19010, AT1G19130, AT1G19160, AT1G19170, AT1G19230, AT1G19320, AT1G19490, AT1G19530, AT1G19690,
AT1G19710, AT1G19715, AT1G19835, AT1G19880, AT1G20030, AT1G20100, AT1G20150, AT1G20180, AT1G20270, AT1G20280, AT1G20320, AT1G20360, AT1G20420, AT1G20500, AT1G20520, AT1G20530, AT1G20720, AT1G20735, AT1G20740, AT1G20790, AT1G20795, AT1G20990, AT1G21070, AT1G21140, AT1G21150,
AT1G21220, AT1G21290, AT1G21330, AT1G21395, AT1G21400, AT1G21660, AT1G21730, AT1G21920, AT1G21973, AT1G21975, AT1G22010, AT1G22065, AT1G22080, AT1G22160, AT1G22200, AT1G22230, AT1G22350, AT1G22460, AT1G22570, AT1G22660, AT1G23030, AT1G23037, AT1G23040, AT1G23052, AT1G23120,
AT1G23149, AT1G23150, AT1G23200, AT1G23220, AT1G23240, AT1G23330, AT1G23350, AT1G23390, AT1G23500, AT1G23510, AT1G23560, AT1G23830, AT1G23910, AT1G24060, AT1G24062, AT1G24110, AT1G24200, AT1G24212, AT1G24230, AT1G24388, AT1G24430, AT1G24440, AT1G24480, AT1G24485, AT1G25240,
AT1G25300, AT1G25400, AT1G25500, AT1G25550, AT1G26140, AT1G26200, AT1G26250, AT1G26320, AT1G26380, AT1G26390, AT1G26400, AT1G26410, AT1G26420, AT1G26550, AT1G26590, AT1G26640, AT1G26660, AT1G26680, AT1G26730, AT1G26800, AT1G26890, AT1G26921, AT1G26930, AT1G26950, AT1G26970,
AT1G27000, AT1G27030, AT1G27050, AT1G27060, AT1G27090, AT1G27160, AT1G27170, AT1G27213, AT1G27260, AT1G27270, AT1G27400, AT1G27420, AT1G27590, AT1G27670, AT1G27710, AT1G27850, AT1G27860, AT1G27900, AT1G27930, AT1G28020, AT1G28040, AT1G28070, AT1G28100, AT1G28135, AT1G28160,
AT1G28180, AT1G28260, AT1G28280, AT1G28281, AT1G28323, AT1G28327, AT1G28375, AT1G28465, AT1G28610, AT1G28650, AT1G28660, AT1G28685, AT1G28700, AT1G29000, AT1G29010, AT1G29020, AT1G29025, AT1G29060, AT1G29080, AT1G29090, AT1G29100, AT1G29140, AT1G29160, AT1G29240, AT1G29475,
AT1G29660, AT1G29715, AT1G29720, AT1G30016, AT1G30050, AT1G30060, AT1G30070, AT1G30080, AT1G30190, AT1G30250, AT1G30282, AT1G30310, AT1G30320, AT1G30455, AT1G30580, AT1G30600, AT1G30700, AT1G30710, AT1G30730, AT1G30750, AT1G30755, AT1G30790, AT1G30820, AT1G30910, AT1G30925,
AT1G30940, AT1G30945, AT1G31030, AT1G31050, AT1G31100, AT1G31300, AT1G31355, AT1G31370, AT1G31390, AT1G31400, AT1G31430, AT1G31450, AT1G31530, AT1G31550, AT1G31670, AT1G31710, AT1G31720, AT1G31730, AT1G31780, AT1G31990, AT1G32160, AT1G32190, AT1G32250, AT1G32385, AT1G32470,
AT1G32700, AT1G32710, AT1G32860, AT1G32880, AT1G32910, AT1G32920, AT1G32970, AT1G33020, AT1G33030, AT1G33100, AT1G33102, AT1G33120, AT1G33290, AT1G33440, AT1G33530, AT1G33640, AT1G33660, AT1G33700, AT1G33813, AT1G33930, AT1G33950, AT1G34030, AT1G34050, AT1G34100, AT1G34330,
AT1G34340, AT1G34360, AT1G34419, AT1G34420, AT1G34490, AT1G34500, AT1G34520, AT1G34575, AT1G34580, AT1G34660, AT1G35170, AT1G35330, AT1G35350, AT1G35420, AT1G35610, AT1G36050, AT1G36060, AT1G36070, AT1G36110, AT1G36490, AT1G36730, AT1G36732, AT1G36800, AT1G36880, AT1G36942,
AT1G38430, AT1G41760, AT1G41860, AT1G42130, AT1G42480, AT1G42980, AT1G43005, AT1G43610, AT1G43666, AT1G43781, AT1G43835, AT1G43883, AT1G43910, AT1G43997, AT1G44020, AT1G44160, AT1G44760, AT1G44830, AT1G44840, AT1G45063, AT1G45120, AT1G45150, AT1G45243, AT1G45545, AT1G45760,
AT1G46552, AT1G47265, AT1G47360, AT1G47410, AT1G47485, AT1G47578, AT1G47606, AT1G47610, AT1G47730, AT1G47790, AT1G47830, AT1G47885, AT1G47920, AT1G48060, AT1G48070, AT1G48090, AT1G48230, AT1G48280, AT1G48330, AT1G48400, AT1G48405, AT1G48490, AT1G48510, AT1G48598, AT1G48780,
AT1G48830, AT1G48870, AT1G48980, AT1G49050, AT1G49110, AT1G49280, AT1G49350, AT1G49450, AT1G49470, AT1G49500, AT1G49520, AT1G49610, AT1G49740, AT1G49750, AT1G49790, AT1G49800, AT1G49900, AT1G49975, AT1G50020, AT1G50050, AT1G50070, AT1G50120, AT1G50180, AT1G50330, AT1G50440,
AT1G50650, AT1G50720, AT1G50750, AT1G50870, AT1G50930, AT1G51000, AT1G51030, AT1G51035, AT1G51355, AT1G51410, AT1G51440, AT1G51670, AT1G51840, AT1G51860, AT1G51900, AT1G52000, AT1G52060, AT1G52070, AT1G52130, AT1G52190, AT1G52210, AT1G52270, AT1G52370, AT1G52470, AT1G52560,
AT1G52660, AT1G52700, AT1G52780, AT1G52820, AT1G52855, AT1G52860, AT1G53010, AT1G53180, AT1G53330, AT1G53430, AT1G53450, AT1G53530, AT1G53540, AT1G53541, AT1G53543, AT1G53550, AT1G53625, AT1G54010, AT1G54035, AT1G54050, AT1G54230, AT1G54640, AT1G54750, AT1G55030, AT1G55040,
AT1G55100, AT1G55152, AT1G55210, AT1G55270, AT1G55430, AT1G55440, AT1G55450, AT1G55550, AT1G55690, AT1G55770, AT1G55790, AT1G55880, AT1G55964, AT1G56030, AT1G56040, AT1G56060, AT1G56390, AT1G56490, AT1G56555, AT1G56690, AT1G56710, AT1G57565, AT1G57580, AT1G57610, AT1G57660,
AT1G57690, AT1G57790, AT1G58007, AT1G58040, AT1G58050, AT1G58120, AT1G58122, AT1G58225, AT1G58230, AT1G58390, AT1G58460, AT1G59453, AT1G59675, AT1G59725, AT1G59740, AT1G59780, AT1G59833, AT1G59860, AT1G60010, AT1G60110, AT1G60160, AT1G60240, AT1G60400, AT1G60520, AT1G60750,
AT1G61050, AT1G61060, AT1G61270, AT1G61330, AT1G61420, AT1G61430, AT1G61440, AT1G61460, AT1G61575, AT1G61600, AT1G61610, AT1G61620, AT1G61660, AT1G61665, AT1G61688, AT1G61760, AT1G61840, AT1G61880, AT1G61930, AT1G62030, AT1G62070, AT1G62075, AT1G62170, AT1G62290, AT1G62305,
AT1G62310, AT1G62320, AT1G62333, AT1G62370, AT1G62420, AT1G62450, AT1G62520, AT1G62550, AT1G62660, AT1G62680, AT1G62766, AT1G62780, AT1G62835, AT1G62863, AT1G62870, AT1G62981, AT1G63100, AT1G63110, AT1G63140, AT1G63170, AT1G63200, AT1G63220, AT1G63600, AT1G63630, AT1G64020,
AT1G64065, AT1G64270, AT1G64290, AT1G64295, AT1G64385, AT1G64540, AT1G64561, AT1G64600, AT1G64800, AT1G64830, AT1G64920, AT1G65032, AT1G65130, AT1G65140, AT1G65170, AT1G65352, AT1G65365, AT1G65570, AT1G65780, AT1G65875, AT1G65907, AT1G65920, AT1G66060, AT1G66130, AT1G66190,
AT1G66210, AT1G66290, AT1G66345, AT1G66450, AT1G66553, AT1G66630, AT1G66660, AT1G66760, AT1G66820, AT1G66830, AT1G66870, AT1G66880, AT1G66920, AT1G66940, AT1G66990, AT1G67000, AT1G67020, AT1G67310, AT1G67328, AT1G67340, AT1G67420, AT1G67510, AT1G67520, AT1G67570, AT1G67750,
AT1G67760, AT1G67855, AT1G67856, AT1G68200, AT1G68220, AT1G68230, AT1G68238, AT1G68240, AT1G68250, AT1G68260, AT1G68270, AT1G68280, AT1G68350, AT1G68390, AT1G68440, AT1G68470, AT1G68500, AT1G68568, AT1G68570, AT1G68620, AT1G68735, AT1G68850, AT1G68970, AT1G69030, AT1G69150,
AT1G69160, AT1G69210, AT1G69420, AT1G69460, AT1G69570, AT1G69572, AT1G69580, AT1G69630, AT1G69710, AT1G69730, AT1G69840, AT1G69860, AT1G69890, AT1G69910, AT1G69990, AT1G70020, AT1G70030, AT1G70120, AT1G70200, AT1G70209, AT1G70280, AT1G70380, AT1G70400, AT1G70470, AT1G70505,
AT1G70590, AT1G70770, AT1G70820, AT1G70880, AT1G70900, AT1G70960, AT1G71000, AT1G71110, AT1G71360, AT1G71370, AT1G71680, AT1G71910, AT1G71940, AT1G71950, AT1G72141, AT1G72190, AT1G72290, AT1G72340, AT1G72460, AT1G72510, AT1G72620, AT1G72760, AT1G72780, AT1G72890, AT1G72900,
AT1G73160, AT1G73320, AT1G73340, AT1G73430, AT1G73480, AT1G73580, AT1G73610, AT1G73650, AT1G73750, AT1G73760, AT1G73810, AT1G73850, AT1G73875, AT1G74330, AT1G74370, AT1G74410, AT1G74448, AT1G74640, AT1G75090, AT1G75160, AT1G75180, AT1G75300, AT1G75530, AT1G75550, AT1G75580,
AT1G75590, AT1G75600, AT1G75730, AT1G75760, AT1G75880, AT1G75960, AT1G76220, AT1G76230, AT1G76250, AT1G76290, AT1G76360, AT1G76370, AT1G76380, AT1G76460, AT1G76800, AT1G76880, AT1G76892, AT1G76910, AT1G76940, AT1G77010, AT1G77020, AT1G77095, AT1G77600, AT1G77655, AT1G77660,
AT1G77670, AT1G77682, AT1G77746, AT1G77932, AT1G78010, AT1G78030, AT1G78210, AT1G78400, AT1G78720, AT1G78820, AT1G78940, AT1G78990, AT1G79150, AT1G79245, AT1G79620, AT1G79630, AT1G79770, AT1G79915, AT1G80120, AT1G80150, AT1G80170, AT1G80250, AT1G80320, AT1G80540, AT1G80831,
AT1G80960, AT1G80970, AT2G01010, AT2G01023, AT2G01275, AT2G01360, AT2G01610, AT2G01720, AT2G01810, AT2G01820, AT2G01900, AT2G01920, AT2G01990, AT2G02050, AT2G02630, AT2G02680, AT2G02835, AT2G02840, AT2G02870, AT2G02900, AT2G03000, AT2G03010, AT2G03200, AT2G03250, AT2G03500,
AT2G03610, AT2G03690, AT2G03850, AT2G03910, AT2G03980, AT2G03990, AT2G04047, AT2G04080, AT2G04170, AT2G04190, AT2G04220, AT2G04230, AT2G04480, AT2G04490, AT2G04540, AT2G04622, AT2G04675, AT2G04730, AT2G05060, AT2G05340, AT2G05360, AT2G05410, AT2G05490, AT2G05518, AT2G05530,
AT2G05600, AT2G05700, AT2G05801, AT2G05920, AT2G06060, AT2G06280, AT2G06822, AT2G06950, AT2G07000, AT2G07190, AT2G07213, AT2G07320, AT2G07550, AT2G08986, AT2G09970, AT2G10450, AT2G10940, AT2G11190, AT2G11345, AT2G11500, AT2G11880, AT2G11890, AT2G12190, AT2G12420, AT2G12450,
AT2G12646, AT2G13116, AT2G13128, AT2G13274, AT2G13460, AT2G13623, AT2G14095, AT2G14200, AT2G14245, AT2G14500, AT2G14510, AT2G14535, AT2G14550, AT2G14690, AT2G14710, AT2G14830, AT2G14835, AT2G14910, AT2G14980, AT2G15170, AT2G15590, AT2G15760, AT2G15770, AT2G15800, AT2G15815,
AT2G15830, AT2G15910, AT2G16050, AT2G16210, AT2G16220, AT2G16230, AT2G16310, AT2G16380, AT2G16520, AT2G16595, AT2G16668, AT2G16730, AT2G16760, AT2G16890, AT2G16930, AT2G16960, AT2G16990, AT2G17000, AT2G17010, AT2G17060, AT2G17064, AT2G17160, AT2G17170, AT2G17460, AT2G17600,
AT2G17740, AT2G17760, AT2G17787, AT2G17845, AT2G17920, AT2G17930, AT2G18140, AT2G18150, AT2G18193, AT2G18330, AT2G18370, AT2G18490, AT2G18721, AT2G18860, AT2G18890, AT2G18920, AT2G18970, AT2G19130, AT2G19200, AT2G19210, AT2G19220, AT2G19280, AT2G19410, AT2G19460, AT2G19530,
AT2G19806, AT2G19825, AT2G19890, AT2G19910, AT2G20030, AT2G20170, AT2G20350, AT2G20360, AT2G20480, AT2G20560, AT2G20590, AT2G20670, AT2G20970, AT2G21110, AT2G21195, AT2G21220, AT2G21420, AT2G21430, AT2G21500, AT2G21560, AT2G21570, AT2G21640, AT2G21680, AT2G21780, AT2G21920,
AT2G22050, AT2G22070, AT2G22335, AT2G22460, AT2G22620, AT2G22650, AT2G22760, AT2G22795, AT2G22890, AT2G23067, AT2G23370, AT2G23390, AT2G23400, AT2G23450, AT2G23680, AT2G23690, AT2G23755, AT2G23790, AT2G23830, AT2G23870, AT2G23940, AT2G24130, AT2G24140, AT2G24160, AT2G24230,
AT2G24320, AT2G24340, AT2G24360, AT2G24440, AT2G24550, AT2G24560, AT2G24592, AT2G24650, AT2G24700, AT2G24760, AT2G24800, AT2G24920, AT2G25200, AT2G25210, AT2G25310, AT2G25330, AT2G25450, AT2G25460, AT2G25605, AT2G25730, AT2G25735, AT2G25737, AT2G25910, AT2G25950, AT2G26030,
AT2G26100, AT2G26240, AT2G26450, AT2G26490, AT2G26695, AT2G26800, AT2G27060, AT2G27090, AT2G27160, AT2G27270, AT2G27310, AT2G27315, AT2G27480, AT2G27505, AT2G27670, AT2G27775, AT2G27900, AT2G27940, AT2G27980, AT2G28080, AT2G28085, AT2G28090, AT2G28105, AT2G28120, AT2G28270,
AT2G28400, AT2G28490, AT2G28580, AT2G28590, AT2G28690, AT2G28710, AT2G28755, AT2G28770, AT2G28780, AT2G28790, AT2G28870, AT2G29010, AT2G29040, AT2G29070, AT2G29160, AT2G29180, AT2G29220, AT2G29250, AT2G29280, AT2G29300, AT2G29360, AT2G29430, AT2G29620, AT2G29770, AT2G29810,
AT2G29820, AT2G29970, AT2G30115, AT2G30220, AT2G30310, AT2G30505, AT2G30550, AT2G30560, AT2G30766, AT2G30820, AT2G30830, AT2G31335, AT2G31370, AT2G31520, AT2G31550, AT2G31560, AT2G31730, AT2G31990, AT2G32140, AT2G32170, AT2G32179, AT2G32310, AT2G32350, AT2G32430, AT2G32500,
AT2G32630, AT2G33160, AT2G33190, AT2G33280, AT2G33320, AT2G33420, AT2G33780, AT2G33830, AT2G33850, AT2G34000, AT2G34020, AT2G34030, AT2G34040, AT2G34270, AT2G34280, AT2G34350, AT2G34355, AT2G34360, AT2G34380, AT2G34480, AT2G34590, AT2G34740, AT2G34820, AT2G34890, AT2G34930,
AT2G35075, AT2G35260, AT2G35380, AT2G35430, AT2G35470, AT2G35585, AT2G35613, AT2G35615, AT2G35680, AT2G35750, AT2G35945, AT2G36030, AT2G36040, AT2G36200, AT2G36220, AT2G36410, AT2G36430, AT2G36470, AT2G36500, AT2G36510, AT2G36570, AT2G36632, AT2G36650, AT2G36690, AT2G36700,
AT2G36770, AT2G36835, AT2G36885, AT2G36916, AT2G36940, AT2G37020, AT2G37050, AT2G37370, AT2G37435, AT2G37470, AT2G37585, AT2G37600, AT2G37650, AT2G37820, AT2G37910, AT2G38090, AT2G38240, AT2G38350, AT2G38390, AT2G38410, AT2G38500, AT2G38520, AT2G38590, AT2G38646, AT2G38695,
AT2G38790, AT2G38823, AT2G39300, AT2G39445, AT2G39490, AT2G39690, AT2G39710, AT2G39782, AT2G39850, AT2G39920, AT2G40050, AT2G40120, AT2G40130, AT2G40233, AT2G40250, AT2G40270, AT2G40390, AT2G40450, AT2G40480, AT2G40560, AT2G40620, AT2G40640, AT2G40910, AT2G40925, AT2G40990,
AT2G41150, AT2G41170, AT2G41250, AT2G41342, AT2G41400, AT2G41415, AT2G41473, AT2G41610, AT2G41640, AT2G41670, AT2G41780, AT2G41990, AT2G42180, AT2G42230, AT2G42247, AT2G42350, AT2G42360, AT2G42370, AT2G42460, AT2G42480, AT2G42510, AT2G42520, AT2G42560, AT2G42710, AT2G42835,
AT2G42860, AT2G42900, AT2G42990, AT2G43120, AT2G43150, AT2G43180, AT2G43200, AT2G43210, AT2G43230, AT2G43240, AT2G43250, AT2G43300, AT2G43460, AT2G43500, AT2G43610, AT2G43700, AT2G43745, AT2G43800, AT2G43880, AT2G43960, AT2G44010, AT2G44020, AT2G44220, AT2G44230, AT2G44255,
AT2G44370, AT2G44380, AT2G44390, AT2G44580, AT2G44670, AT2G44780, AT2G44830, AT2G44925, AT2G44930, AT2G44940, AT2G45040, AT2G45060, AT2G45126, AT2G45220, AT2G45290, AT2G45300, AT2G45340, AT2G45406, AT2G45460, AT2G45610, AT2G45670, AT2G45700, AT2G45720, AT2G45750, AT2G45840,
AT2G45910, AT2G45940, AT2G46100, AT2G46140, AT2G46150, AT2G46170, AT2G46192, AT2G46375, AT2G46494, AT2G46600, AT2G46662, AT2G46850, AT2G47200, AT2G47250, AT2G47550, AT2G47630, AT2G47670, AT2G47780, AT2G48030, AT3G01085, AT3G01190, AT3G01322, AT3G01430, AT3G01472, AT3G01513,
AT3G01870, AT3G01880, AT3G02080, AT3G02100, AT3G02340, AT3G02370, AT3G02590, AT3G02890, AT3G03000, AT3G03330, AT3G03405, AT3G03510, AT3G03580, AT3G03670, AT3G03845, AT3G03852, AT3G03855, AT3G03870, AT3G03880, AT3G03890, AT3G03930, AT3G03960, AT3G04150, AT3G04180, AT3G04200,
AT3G04310, AT3G04320, AT3G04330, AT3G04500, AT3G04560, AT3G05070, AT3G05130, AT3G05150, AT3G05260, AT3G05320, AT3G05327, AT3G05400, AT3G05460, AT3G05470, AT3G05545, AT3G05640, AT3G05741, AT3G05746, AT3G05770, AT3G05858, AT3G05937, AT3G05980, AT3G06070, AT3G06125, AT3G06280,
AT3G06310, AT3G06390, AT3G06630, AT3G06640, AT3G06920, AT3G07120, AT3G07150, AT3G07170, AT3G07230, AT3G07250, AT3G07310, AT3G07570, AT3G07620, AT3G07730, AT3G07820, AT3G07900, AT3G08030, AT3G08630, AT3G08670, AT3G08740, AT3G08780, AT3G09080, AT3G09375, AT3G09510, AT3G09540,
AT3G09550, AT3G09760, AT3G09830, AT3G09950, AT3G09975, AT3G10030, AT3G10200, AT3G10320, AT3G10350, AT3G10460, AT3G10470, AT3G10526, AT3G10590, AT3G10770, AT3G10910, AT3G10912, AT3G10980, AT3G11110, AT3G11130, AT3G11150, AT3G11280, AT3G11285, AT3G11300, AT3G11310, AT3G11385,
AT3G11500, AT3G11580, AT3G11680, AT3G11773, AT3G11930, AT3G12020, AT3G12420, AT3G12540, AT3G12545, AT3G12710, AT3G12830, AT3G12850, AT3G13130, AT3G13228, AT3G13404, AT3G13430, AT3G13432, AT3G13433, AT3G13660, AT3G13686, AT3G13700, AT3G13845, AT3G13940, AT3G14025, AT3G14060,
AT3G14160, AT3G14170, AT3G14200, AT3G14250, AT3G14330, AT3G14360, AT3G14380, AT3G14452, AT3G14470, AT3G14475, AT3G14480, AT3G14580, AT3G14760, AT3G14830, AT3G14840, AT3G14860, AT3G15040, AT3G15140, AT3G15280, AT3G15330, AT3G15350, AT3G15450, AT3G15470, AT3G15490, AT3G15534,
AT3G15604, AT3G15720, AT3G15770, AT3G15909, AT3G15960, AT3G16175, AT3G16180, AT3G16220, AT3G16280, AT3G16330, AT3G16350, AT3G16370, AT3G16510, AT3G16670, AT3G16850, AT3G16851, AT3G17020, AT3G17060, AT3G17070, AT3G17110, AT3G17130, AT3G17350, AT3G17520, AT3G17540, AT3G17998,
AT3G18060, AT3G18120, AT3G18170, AT3G18300, AT3G18330, AT3G18530, AT3G18535, AT3G18670, AT3G18779, AT3G18860, AT3G18900, AT3G18950, AT3G19080, AT3G19085, AT3G19230, AT3G19274, AT3G19320, AT3G19360, AT3G19430, AT3G19460, AT3G19480, AT3G19500, AT3G19508, AT3G19595, AT3G19615,
AT3G19690, AT3G19800, AT3G19850, AT3G20010, AT3G20200, AT3G20220, AT3G20360, AT3G20460, AT3G20610, AT3G20690, AT3G20975, AT3G20980, AT3G20990, AT3G21040, AT3G21140, AT3G21310, AT3G21320, AT3G21338, AT3G21570, AT3G21710, AT3G21781, AT3G21791, AT3G21933, AT3G21937, AT3G22020,
AT3G22050, AT3G22057, AT3G22133, AT3G22136, AT3G22150, AT3G22290, AT3G22340, AT3G22410, AT3G22440, AT3G22520, AT3G22540, AT3G22560, AT3G22710, AT3G22730, AT3G22800, AT3G22968, AT3G22970, AT3G23172, AT3G23175, AT3G23310, AT3G23350, AT3G23360, AT3G23420, AT3G23460, AT3G23470,
AT3G23510, AT3G23680, AT3G23740, AT3G23750, AT3G23770, AT3G23870, AT3G24100, AT3G24110, AT3G24130, AT3G24230, AT3G24250, AT3G24360, AT3G24450, AT3G24460, AT3G24490, AT3G24517, AT3G24715, AT3G24750, AT3G24850, AT3G25014, AT3G25221, AT3G25290, AT3G25410, AT3G25610, AT3G25700,
AT3G25795, AT3G25950, AT3G26100, AT3G26140, AT3G26390, AT3G26440, AT3G26460, AT3G26470, AT3G26510, AT3G26539, AT3G26610, AT3G26720, AT3G26782, AT3G26805, AT3G26880, AT3G26890, AT3G27090, AT3G27095, AT3G27150, AT3G27327, AT3G27331, AT3G27340, AT3G27770, AT3G27800, AT3G27831,
AT3G27860, AT3G27895, AT3G27965, AT3G28040, AT3G28155, AT3G28170, AT3G28193, AT3G28270, AT3G28420, AT3G28510, AT3G28560, AT3G28570, AT3G28580, AT3G28590, AT3G28780, AT3G28790, AT3G28830, AT3G28880, AT3G28940, AT3G28958, AT3G29034, AT3G29040, AT3G29153, AT3G29300, AT3G29305,
AT3G29330, AT3G29340, AT3G29772, AT3G29800, AT3G30122, AT3G30335, AT3G30590, AT3G30600, AT3G30705, AT3G30715, AT3G30770, AT3G30836, AT3G30839, AT3G30841, AT3G31005, AT3G31068, AT3G32925, AT3G32930, AT3G32980, AT3G33055, AT3G33070, AT3G33169, AT3G42090, AT3G42178, AT3G42316,
AT3G42550, AT3G42622, AT3G42717, AT3G42800, AT3G42886, AT3G42890, AT3G43220, AT3G43710, AT3G43750, AT3G43760, AT3G43863, AT3G43870, AT3G43890, AT3G43910, AT3G44005, AT3G44060, AT3G44093, AT3G44100, AT3G44205, AT3G44330, AT3G44380, AT3G44400, AT3G44425, AT3G44450, AT3G44590,
AT3G44605, AT3G44610, AT3G44780, AT3G44810, AT3G44820, AT3G44960, AT3G44970, AT3G45070, AT3G45120, AT3G45190, AT3G45210, AT3G45220, AT3G45260, AT3G45330, AT3G45390, AT3G45470, AT3G45480, AT3G45510, AT3G45530, AT3G45570, AT3G45577, AT3G45730, AT3G45760, AT3G45790, AT3G45810,
AT3G45850, AT3G46070, AT3G46170, AT3G46186, AT3G46210, AT3G46240, AT3G46260, AT3G46280, AT3G46340, AT3G46360, AT3G46370, AT3G46385, AT3G46570, AT3G46616, AT3G46700, AT3G46710, AT3G46770, AT3G46840, AT3G46860, AT3G46870, AT3G46890, AT3G46901, AT3G46990, AT3G47021, AT3G47030,
AT3G47050, AT3G47180, AT3G47330, AT3G47400, AT3G47660, AT3G47980, AT3G48070, AT3G48180, AT3G48185, AT3G48195, AT3G48209, AT3G48344, AT3G48390, AT3G48450, AT3G48526, AT3G48745, AT3G48760, AT3G48790, AT3G48980, AT3G49051, AT3G49055, AT3G49070, AT3G49130, AT3G49142, AT3G49150,
AT3G49310, AT3G49440, AT3G49520, AT3G49610, AT3G49725, AT3G49960, AT3G50030, AT3G50210, AT3G50230, AT3G50270, AT3G50280, AT3G50295, AT3G50300, AT3G50340, AT3G50390, AT3G50620, AT3G50640, AT3G50674, AT3G50690, AT3G50695, AT3G50710, AT3G50800, AT3G50900, AT3G51057, AT3G51090,
AT3G51130, AT3G51150, AT3G51190, AT3G51220, AT3G51265, AT3G51280, AT3G51325, AT3G51350, AT3G51360, AT3G51410, AT3G51580, AT3G51670, AT3G51730, AT3G51760, AT3G51870, AT3G51890, AT3G51915, AT3G51930, AT3G51980, AT3G52350, AT3G52470, AT3G52605, AT3G52980, AT3G52990, AT3G53140,
AT3G53490, AT3G53550, AT3G53580, AT3G53820, AT3G53840, AT3G53890, AT3G53930, AT3G53940, AT3G54000, AT3G54100, AT3G54120, AT3G54390, AT3G54410, AT3G54440, AT3G54680, AT3G54790, AT3G54800, AT3G54802, AT3G55410, AT3G55550, AT3G55600, AT3G55650, AT3G55720, AT3G55840, AT3G56030,
AT3G56080, AT3G56220, AT3G56230, AT3G56250, AT3G56260, AT3G56277, AT3G56280, AT3G56350, AT3G56360, AT3G56370, AT3G56408, AT3G56480, AT3G56520, AT3G56730, AT3G56880, AT3G57250, AT3G57400, AT3G57460, AT3G57680, AT3G57790, AT3G57840, AT3G57950, AT3G57958, AT3G58020, AT3G58210,
AT3G58230, AT3G58310, AT3G58420, AT3G58430, AT3G58450, AT3G58480, AT3G58570, AT3G58610, AT3G58730, AT3G58795, AT3G58820, AT3G58877, AT3G58920, AT3G59070, AT3G59170, AT3G59240, AT3G59260, AT3G59340, AT3G59440, AT3G59480, AT3G59640, AT3G59765, AT3G59840, AT3G59850, AT3G59950,
AT3G60060, AT3G60080, AT3G60090, AT3G60110, AT3G60238, AT3G60270, AT3G60490, AT3G60520, AT3G60560, AT3G60670, AT3G60690, AT3G60710, AT3G60750, AT3G60760, AT3G60780, AT3G60920, AT3G60972, AT3G61035, AT3G61185, AT3G61260, AT3G61290, AT3G61300, AT3G61390, AT3G61500, AT3G61680,
AT3G61930, AT3G61947, AT3G62070, AT3G62120, AT3G62260, AT3G62270, AT3G62529, AT3G62570, AT3G62590, AT3G62730, AT3G62988, AT3G63020, AT3G63290, AT3G63360, AT4G00170, AT4G00236, AT4G00300, AT4G00467, AT4G00560, AT4G00600, AT4G00750, AT4G00780, AT4G00840, AT4G00870, AT4G00872,
AT4G01000, AT4G01030, AT4G01130, AT4G01150, AT4G01210, AT4G01230, AT4G01245, AT4G01380, AT4G01400, AT4G01410, AT4G01575, AT4G01590, AT4G01610, AT4G01760, AT4G01860, AT4G01920, AT4G01930, AT4G01960, AT4G01985, AT4G02000, AT4G02320, AT4G02465, AT4G02480, AT4G02541, AT4G02620,
AT4G02650, AT4G02715, AT4G03020, AT4G03200, AT4G03290, AT4G03364, AT4G03370, AT4G03380, AT4G03420, AT4G03620, AT4G03824, AT4G03873, AT4G03914, AT4G04120, AT4G04145, AT4G04170, AT4G04296, AT4G04340, AT4G04380, AT4G04405, AT4G04480, AT4G04601, AT4G04750, AT4G04820, AT4G04972,
AT4G04980, AT4G05240, AT4G05260, AT4G05265, AT4G05380, AT4G05430, AT4G05494, AT4G05497, AT4G05632, AT4G06479, AT4G06526, AT4G06548, AT4G06556, AT4G06565, AT4G06636, AT4G06700, AT4G07460, AT4G07670, AT4G07706, AT4G07720, AT4G07800, AT4G07945, AT4G07950, AT4G08053, AT4G08135,
AT4G08136, AT4G08160, AT4G08190, AT4G08262, AT4G08406, AT4G08530, AT4G08550, AT4G08570, AT4G08596, AT4G08610, AT4G08652, AT4G08655, AT4G08657, AT4G08670, AT4G08695, AT4G08740, AT4G08800, AT4G08850, AT4G08895, AT4G08910, AT4G09090, AT4G09100, AT4G09110, AT4G09120, AT4G09130,
AT4G09440, AT4G09450, AT4G09455, AT4G09480, AT4G09870, AT4G09940, AT4G09965, AT4G09987, AT4G10030, AT4G10060, AT4G10070, AT4G10200, AT4G10270, AT4G10290, AT4G10300, AT4G10360, AT4G10370, AT4G10420, AT4G10490, AT4G10500, AT4G10507, AT4G10510, AT4G10520, AT4G10540, AT4G10596
